# regulation of chaperone-mediated protein folding (GO:1903644)

Organism: Homo sapiens
Source: miEAA, GO Annotations indirect mature

microRNAs (5):
- hsa-miR-1238-3p
- hsa-miR-141-5p
- hsa-miR-338-3p
- hsa-miR-484
- hsa-miR-6788-3p
